microRNA set: TGFBR1
Species: Homo sapiens
Database: miEAA, NPInter mature

microRNAs (59):
- hsa-miR-1183
- hsa-miR-124-3p
- hsa-miR-1258
- hsa-miR-128-3p
- hsa-miR-1283
- hsa-miR-133a-3p
- hsa-miR-133b
- hsa-miR-138-2-3p
- hsa-miR-142-3p
- hsa-miR-1912-3p
- hsa-miR-20b-3p
- hsa-miR-2110
- hsa-miR-2115-3p
- hsa-miR-216a-3p
- hsa-miR-224-3p
- hsa-miR-27a-3p
- hsa-miR-27b-3p
- hsa-miR-302a-3p
- hsa-miR-302c-3p
- hsa-miR-3117-3p
- hsa-miR-3148
- hsa-miR-3152-3p
- hsa-miR-3155a
- hsa-miR-3163
- hsa-miR-3167
- hsa-miR-331-3p
- hsa-miR-338-3p
- hsa-miR-339-3p
- hsa-miR-33a-3p
- hsa-miR-33b-3p
- hsa-miR-3681-3p
- hsa-miR-378a-3p
- hsa-miR-378b
- hsa-miR-378c
- hsa-miR-380-3p
- hsa-miR-409-3p
- hsa-miR-410-3p
- hsa-miR-422a
- hsa-miR-424-3p
- hsa-miR-4252
- hsa-miR-4280
- hsa-miR-4307
- hsa-miR-4308
- hsa-miR-484
- hsa-miR-488-3p
- hsa-miR-507
- hsa-miR-545-3p
- hsa-miR-548d-3p
- hsa-miR-548x-3p
- hsa-miR-549a-3p
- hsa-miR-557
- hsa-miR-577
- hsa-miR-586
- hsa-miR-622
- hsa-miR-629-3p
- hsa-miR-874-3p
- hsa-miR-876-3p
- hsa-miR-922
- hsa-miR-96-3p
